Organism: Homo sapiens
Source: Enrichr library Virus-Host PPI P-HIPSTer 2020
Set type: human proteins that interact, or are predicted to interact, with a virus or viral protein
Resource: http://phipster.org/

Genes (55):
AP2A1, APP, ARHGEF4, ATM, B2M, BRCA1, CD8A, CDK2, CSNK2A1, CTNNB1, EGFR, ENO1, EP300, ERBB2, ERBB3, EZR, FN1, GRB2, GRK2, HLA-A, HSPA5, ITGA4, KIR3DS1, LGALS1, LILRB1,
LILRB2, MSN, NFKB1, NPM1, PIK3R1, PSMB6, PSMB9, RELA, SFN, SQSTM1, SRC, STAT1, STAT3, SUMO1, SUMO2, TARS1, TERF1, TERF2, THBS1, TRIB3, TRIM21, UBC, UBD, VCAM1, YWHAB,
YWHAE, YWHAG, YWHAH, YWHAQ, YWHAZ

Gene set: Norovirus Hu/GII-4/CGMH03/2006/TW major viral capsid protein (gene: VP1)
